Organism: Homo sapiens
Source: DSigDB
Evidence: PubChem bioassay activity

Targets (5):
- AR (androgen receptor): Potency 18.3605 uM; AR Potency (uM) 64.5655 uM; Potency 72.4437 uM
- CYP19A1 (cytochrome P450 family 19 subfamily A member 1): Potency 40.7381 uM
- ESR1 (estrogen receptor 1): Potency 16.3638 uM; Ratio Potency (uM) 23.1145 uM
- NFE2L2 (NFE2 like bZIP transcription factor 2): Potency 5.7544 uM; Ratio Potency (uM) 15.6075 uM
- NR3C1 (nuclear receptor subfamily 3 group C member 1): Potency 23.1145 uM

Compound: Tetrachlorovinphos
